GO term: MutLgamma complex
Species: Homo sapiens
Database: Gene Ontology annotations
Description: A heterodimer involved in the recognition of base-base and small insertion/deletion mismatches. In S. cerevisiae the complex consists of two subunits, Mlh1 and Mlh3.
Identifier: GO:0097587
Parent terms: is a mismatch repair complex
Aspect: cellular component
Evidence codes: IPI physical interaction

Genes annotated directly (2):
- MLH3 (mutL homolog 3): part of, IPI PMID:11292842
- MLH1 (mutL homolog 1): part of, IPI PMID:11292842
